Compound: SPIROGLUMIDE
Species: Homo sapiens
Database: Probes & Drugs

Targets (4):
- SLC6A3 (solute carrier family 6 member 3): inhibitor
- CCKBR (cholecystokinin B receptor): antagonist; biochemical pActivity 5.85
- CCKAR (cholecystokinin A receptor): biochemical pActivity 4.87
- SLC6A2 (solute carrier family 6 member 2): inhibitor
